# WP_HOST_PATHOGEN_INTERACTION_OF_HUMAN_CORONAVIRUSES_APOPTOSIS

Organism: Homo sapiens
Source: MSigDB 2026.2.Hs, WikiPathways

Host pathogen interaction of human coronaviruses apoptosis

Members (22):
CASP9, AKT1, TNF, MAPK13, FASLG, CASP8, BBC3, BCL2L1, APAF1, FADD, BAX, BCL2, BID, MCL1, MAPK12, ADAMTSL4-AS1, MAPK11, BCL2L11, CASP7, CASP3, MAPK14, BAD

Exact source: WP4864
